microRNA set: ACACGGG
Species: Homo sapiens
Database: miEAA, miRBase Seed family mature

microRNAs (1):
hsa-miR-602
